intronic transcription regulatory region sequence-specific DNA binding
Homo sapiens, Gene Ontology annotations

Binding to an intronic DNA sequence that regulates the transcription of the transcript it is contained within.

Identifier: GO:0001161
Parent terms: is a transcription cis-regulatory region binding
Child terms with annotated genes: RNA polymerase II intronic transcription regulatory region sequence-specific DNA binding (9)
Aspect: molecular function
Evidence codes: IDA direct assay; IEA electronic annotation; ISS sequence or structural similarity

Genes annotated directly (3):
- NKX2-1 (NK2 homeobox 1): enables, IDA PMID:23143308; ISS; IEA
- BCL6 (BCL6 transcription repressor): enables, IEA
- GRHL2 (grainyhead like transcription factor 2): enables, ISS; IEA

Further genes annotated to more specific terms (9):
HSF1, HSF2, NCOA2, RXRA, SMYD3, VAX1, VAX2, ZC3H8, ZNF350
